ovarian germ cell monodermal and highly specialized teratoma
Homo sapiens, Harmonizome dataset DISEASES Text-mining Gene-Disease Association Evidence Scores

Set type: disease
Association: gene-disease associations from automated text-mining of biomedical literature
Measurement: association by text-mining

Genes (22):
TG, NKX2-1, CALB2, RET, TSHR, POU5F1, SALL4, KRT7, LGALS3, AFP, KRT20, SLC26A4, PYY, CALCA, GPC3, SYP, HRAS, PTPN22, CDX2, KRT19, NRAS, KRAS
